Organism: Macaca mulatta
Source: Gene Ontology annotations
Aspect: biological process
Evidence codes: IBA biological aspect of ancestor; IEA electronic annotation; ISS sequence or structural similarity

Genes annotated directly (2):
- TAOK2 (TAO kinase 2): involved in, IEA; IBA
- TGFB2 (transforming growth factor beta 2): involved in, ISS; IEA

Genes annotated directly: involved in, IEA (12):
ARL6IP5, EIF2AK2, IGFBP6, IL26, INAVA, MID1, PDCD10, SCIMP, SEMA4C, STK25, TAOK1, TAOK3

GO term: positive regulation of stress-activated MAPK cascade
Any process that activates or increases the frequency, rate or extent of signal transduction mediated by the stress-activated MAPK cascade.
Identifier: GO:0032874
Synonyms: positive regulation of p38 MAPK signaling; positive regulation of p38 MAPK signalling; positive regulation of stress-activated MAPK signaling pathway; positive regulation of stress-activated MAPK signalling pathway; positive regulation of stress-activated MAPKKK cascade; positive regulation of stress-activated MAPKKK signaling pathway
Parent terms: is a regulation of stress-activated MAPK cascade; is a positive regulation of MAPK cascade; is a positive regulation of stress-activated protein kinase signaling cascade
Regulates: positively regulates stress-activated MAPK cascade
